Severe combined immunodeficiency due to LAT deficiency ORPHA:504523
Homo sapiens, Enrichr library Orphanet Augmented 2021

Set type: genes associated with a disease
Resource: http://www.orphadata.org/

Genes (101):
- ACAP1 (ArfGAP with coiled-coil, ankyrin repeat and PH domains 1)
- ARHGAP30 (Rho GTPase activating protein 30)
- ARHGAP9 (Rho GTPase activating protein 9)
- BIN2 (bridging integrator 2)
- C11orf21 (chromosome 11 open reading frame 21)
- C16orf54 (chromosome 16 open reading frame 54)
- CCL5 (C-C motif chemokine ligand 5)
- CCR4 (C-C motif chemokine receptor 4)
- CD2 (CD2 molecule)
- CD226 (CD226 molecule)
- CD244 (CD244 molecule)
- CD247 (CD247 molecule)
- CD28 (CD28 molecule)
- CD37 (CD37 molecule)
- CD3D (CD3 delta subunit of T-cell receptor complex)
- CD3E (CD3 epsilon subunit of T-cell receptor complex)
- CD3G (CD3 gamma subunit of T-cell receptor complex)
- CD40LG (CD40 ligand)
- CD48 (CD48 molecule)
- CD5 (CD5 molecule)
- CD52 (CD52 molecule)
- CD6 (CD6 molecule)
- CD7 (CD7 molecule)
- CD96 (CD96 molecule)
- CLEC2D (C-type lectin domain family 2 member D)
- CST7 (cystatin F)
- CTSW (cathepsin W)
- CXCR3 (C-X-C motif chemokine receptor 3)
- CXorf65 (chromosome X open reading frame 65)
- CYTH4 (cytohesin 4)
- DOK2 (docking protein 2)
- DPEP2 (dipeptidase 2)
- FERMT3 (FERM domain containing kindlin 3)
- FLT3LG (fms related receptor tyrosine kinase 3 ligand)
- GIMAP1 (GTPase, IMAP family member 1)
- GIMAP2 (GTPase, IMAP family member 2)
- GMFG (glia maturation factor gamma)
- GNLY (granulysin)
- GPR65 (G protein-coupled receptor 65)
- GRAP2 (GRB2 related adaptor protein 2)
- GZMB (granzyme B)
- GZMH (granzyme H)
- GZMM (granzyme M)
- HCST (hematopoietic cell signal transducer)
- ICOS (inducible T cell costimulator)
- IL12RB1 (interleukin 12 receptor subunit beta 1)
- IL16 (interleukin 16)
- IL21R (interleukin 21 receptor)
- IL2RG (interleukin 2 receptor subunit gamma)
- ITGAL (integrin subunit alpha L)
- ITK (IL2 inducible T cell kinase)
- LAT (linker for activation of T cells)
- LAX1 (lymphocyte transmembrane adaptor 1)
- LTB (lymphotoxin beta)
- LY9 (lymphocyte antigen 9)
- MEI1 (meiotic double-stranded break formation protein 1)
- MYO1F (myosin IF)
- MYO1G (myosin IG)
- NCR3 (natural cytotoxicity triggering receptor 3)
- NKG7 (natural killer cell granule protein 7)
- NLRC3 (NLR family CARD domain containing 3)
- P2RY10 (P2Y receptor family member 10)
- P2RY8 (P2Y receptor family member 8)
- PRF1 (perforin 1)
- PSTPIP1 (proline-serine-threonine phosphatase interacting protein 1)
- PTPN7 (protein tyrosine phosphatase non-receptor type 7)
- PTPRCAP (protein tyrosine phosphatase receptor type C associated protein)
- PYHIN1 (pyrin and HIN domain family member 1)
- RASAL3 (RAS protein activator like 3)
- RHOH (ras homolog family member H)
- S1PR4 (sphingosine-1-phosphate receptor 4)
- SASH3 (SAM and SH3 domain containing 3)
- SCML4 (Scm polycomb group protein like 4)
- SELPLG (selectin P ligand)
- SEPTIN1 (septin 1)
- SH2D1A (SH2 domain containing 1A)
- SIRPG (signal regulatory protein gamma)
- SLA2 (Src like adaptor 2)
- SLAMF6 (SLAM family member 6)
- SNX20 (sorting nexin 20)
- SPN (sialophorin)
- TBC1D10C (TBC1 domain family member 10C)
- TBX21 (T-box transcription factor 21)
- THEMIS (thymocyte selection associated)
- TMC8 (transmembrane channel like 8)
- TRAC (T cell receptor alpha constant)
- TRAF3IP3 (TRAF3 interacting protein 3)
- TRAT1 (T cell receptor associated transmembrane adaptor 1)
- TRAV17 (T cell receptor alpha variable 17)
- TRAV4 (T cell receptor alpha variable 4)
- TRBC1 (T cell receptor beta constant 1)
- TRBV18 (T cell receptor beta variable 18)
- TRBV19 (T cell receptor beta variable 19)
- TRBV2 (T cell receptor beta variable 2)
- TRBV27 (T cell receptor beta variable 27)
- TRBV9 (T cell receptor beta variable 9)
- TRGC2 (T cell receptor gamma constant 2)
- TSPAN32 (tetraspanin 32)
- UBASH3A (ubiquitin associated and SH3 domain containing A)
- ZAP70 (zeta chain of T cell receptor associated protein kinase 70)
- ZC3H12D (zinc finger CCCH-type containing 12D)
